Organism: Mus musculus
Source: Mouse Genome Informatics, Mammalian Phenotype annotations of single-gene genotypes

Genes whose perturbation gives this phenotype (4):
- Vegfa (vascular endothelial growth factor A): Vegfa<tm1Pec>/Vegfa<tm1Pec> PMID:12539040
- Tbx1 (T-box 1): Tbx1<tm1Bem>/Tbx1<+> PMID:11239417; Tbx1<tm1(Fgf8)Vite>/Tbx1<+> PMID:16696966
- Aldh1a2 (aldehyde dehydrogenase family 1, subfamily A2): Aldh1a2<tm1Dll>/Aldh1a2<tm1Dll> PMID:12563036
- Gata3 (GATA binding protein 3): Gata3<tm1Gsv>/Gata3<tm1Gsv> PMID:18955134

Phenotype: cervical aortic arch
aortic arch is located above the level of the clavicle
Identifier: MP:0004161
Parent terms: is a abnormal aortic arch morphology
